Organism: Mus musculus
Source: Alliance of Genome Resources disease annotations
Evidence codes: IEA electronic annotation

Associated genes (1):
- Celsr1 (cadherin, EGF LAG seven-pass G-type receptor 1): implicated via orthology, IEA based on CELSR1 (Hsa)

Disease: yellow nail syndrome
A syndrome that is characterized by an accumulation of protein-rich fluid (lymph) in the soft layers of tissue under the skin resulting in pleural effusions, lymphedema (due to lymphatic hypoplasia) and yellow dystrophic nails hat lack a cuticle, grow slowly, and are loose or detached.
Identifier: DOID:0050468
Synonyms: lymphedema and yellow nails; YNS
Parent terms: is a pigmentation disease; is a syndrome; is a lymphedema; is a Malformed Nails
